Set: response to water
Species: Homo sapiens
Database: Harmonizome dataset GO Biological Process Annotations 2015
Description: Any process that results in a change in state or activity of a cell or an organism (in terms of movement, secretion, enzyme production, gene expression, etc.) as a result of a stimulus reflecting the presence, absence, or concentration of water. (Gene Ontology, GO_0009415)
Link: http://amigo.geneontology.org/amigo/term/GO:0009415
Set type: biological process

Genes (12):
AQP2, ATP2B4, AVPR1A, CD9, COL18A1, KRT8, NTRK1, PKD2, SIPA1, SNCG, TH, WNT10B
